GOBP_KERATINOCYTE_APOPTOTIC_PROCESS
Mus musculus, MSigDB 2026.2.Mm, GO biological process

keratinocyte apoptotic process

Exact source: GO:0097283

Members (7):
- Gsn (gelsolin)
- Pias4 (protein inhibitor of activated STAT 4)
- Serpinb13 (serine (or cysteine) peptidase inhibitor, clade B (ovalbumin), member 13)
- Sfrp4 (secreted frizzled-related protein 4)
- Trim32 (tripartite motif-containing 32)
- Zfp36 (zinc finger protein 36)
- Zfp36l1 (zinc finger protein 36, C3H type-like 1)
